Organism: Mus musculus
Source: Gene Ontology annotations
Aspect: biological process
Evidence codes: IBA biological aspect of ancestor; IEA electronic annotation; IMP mutant phenotype; ISO sequence orthology; ISS sequence or structural similarity

Genes annotated directly (3):
- Bax (BCL2-associated X protein): acts upstream of or within, IMP (occurs in fibroblast) PMID:22493254
- Ppif (peptidylprolyl isomerase F (cyclophilin F)): involved in, IMP PMID:15800626; IMP PMID:16103352; IMP PMID:22726440; IBA; 2 more
- Alkbh7 (alkB homolog 7): involved in, ISS; IEA; ISO

GO term: regulation of mitochondrial membrane permeability involved in programmed necrotic cell death
Any regulation of mitochondrial membrane permeability that is involved in programmed necrotic cell death.
Identifier: GO:1902445
Synonyms: regulation of transport across mitochondrial membrane involved in programmed necrotic cell death
Parent terms: is a regulation of mitochondrial membrane permeability; part of programmed necrotic cell death
